# congenital muscular dystrophy-dystroglycanopathy type A5

Organism: Rattus norvegicus
Source: Alliance of Genome Resources disease annotations
Evidence codes: IEA electronic annotation

A congenital muscular dystrophy-dystroglycanopathy type A that has material basis in homozygous or compound heterozygous mutation in FKRP on 19q13.32.

Associated genes (1):
- Fkrp (fukutin related protein): implicated via orthology, IEA based on FKRP (Hsa)

Identifier: DOID:0111241
Synonyms: congenital muscular dystrophy-dystroglycanopathy with brain and eye anomalies type A5; MDDGA5; muscular dystrophy-dystroglycanopathy (congenital with brain and eye anomalies), type A, 5; Walker-Warburg syndrome or muscle-eye-brain disease, FKRP-related
Parent terms: is a congenital muscular dystrophy-dystroglycanopathy type A
